# familial adenomatous polyposis

Organism: Homo sapiens
Source: Rat Genome Database disease ontology annotations
Evidence codes: EXP inferred from experiment; IAGP association of genotype and phenotype; IEA electronic annotation; IEP expression pattern; ISO sequence orthology; ISS sequence or structural similarity; TAS traceable author statement

An intestinal disease that is characterized by predisposition to colon cancer.

Genes annotated directly (26):
- ABCB1 (ATP binding cassette subfamily B member 1): ISO PMID:12615699
- AKT1 (AKT serine/threonine kinase 1): EXP from CTD PMID:17942926
- APC (APC regulator of Wnt signaling pathway): EXP from CTD PMID:11040535; IAGP from ClinVar; IAGP from ClinVar PMID:10051640; 105 more
- AXIN2 (axin 2): IEP PMID:11809809
- CD44 (CD44 molecule (IN blood group)): EXP from CTD PMID:28255344
- CSF1R (colony stimulating factor 1 receptor): severity, ISO PMID:32717306
- CYP26A1 (cytochrome P450 family 26 subfamily A member 1): EXP from CTD PMID:16885356
- EGFR (epidermal growth factor receptor): EXP from CTD PMID:25200834
- F5 (coagulation factor V): EXP from CTD PMID:25200834
- FMO3 (flavin containing dimethylaniline monoxygenase 3): EXP from CTD PMID:17559352
- GREM1 (gremlin 1, DAN family BMP antagonist): EXP from CTD PMID:22561515
- HDAC2 (histone deacetylase 2): treatment, ISO PMID:24218540
- IHH (Indian hedgehog signaling molecule): IEP PMID:25307863
- ITIH4 (inter-alpha-trypsin inhibitor heavy chain 4): EXP from CTD PMID:25200834
- LRG1 (leucine rich alpha-2-glycoprotein 1): EXP from CTD PMID:25200834
- MCC (MCC regulator of Wnt signaling pathway): EXP from CTD PMID:8071957
- MIR155 (microRNA 155): IEP PMID:30072583
- MSH3 (mutS homolog 3): EXP from CTD
- MUTYH (mutY DNA glycosylase): EXP from CTD PMID:15987719; IAGP from ClinVar; IAGP from ClinVar PMID:10612827; 44 more
- NTHL1 (nth like DNA glycosylase 1): EXP from CTD PMID:25938944
- PLCG1 (phospholipase C gamma 1): IEP PMID:8174133
- POLD1 (DNA polymerase delta 1, catalytic subunit): IAGP from ClinVar PMID:25741868; IAGP from ClinVar PMID:26467025
- POLE (DNA polymerase epsilon, catalytic subunit): IAGP from ClinVar; IAGP from ClinVar PMID:20951805; IAGP from ClinVar PMID:23230001; 5 more
- PTGS2 (prostaglandin-endoperoxide synthase 2): EXP from CTD PMID:17942926
- SOD2 (superoxide dismutase 2): EXP from CTD PMID:12907644
- STK11 (serine/threonine kinase 11): IAGP from ClinVar PMID:25741868

Further genes annotated to more specific terms (9):
- BRCA2 (BRCA2 DNA repair associated)
- CTNNB1 (catenin beta 1)
- ATM (ATM serine/threonine kinase)
- VDR (vitamin D receptor)
- RNF43 (ring finger protein 43)
- BRCA1 (BRCA1 DNA repair associated)
- CTNNA1 (catenin alpha 1)
- RABL3 (RAB, member of RAS oncogene family like 3)
- BMPR1A (bone morphogenetic protein receptor type 1A)

Identifier: DOID:0050424
Synonyms: adenomatous colonic polyposis; adenomatous intestinal polyposis; adenomatous polyposis coli; Adenomatous Polyposis Colus; Adenomatous Polyposis of the Colon; APC
Parent terms: is a autosomal genetic disease; is a Cronkhite-Canada syndrome; is a Adenomatous Polyps; is a Hereditary Neoplastic Syndromes; is a Colorectal Neoplasms
Child terms with annotated genes: familial adenomatous polyposis 1 (3); familial adenomatous polyposis 2 (5); familial adenomatous polyposis 3 (1); familial adenomatous polyposis 4 (1); hereditary desmoid disease (2); hereditary mixed polyposis syndrome (5); Sessile Serrated Polyposis Cancer Syndrome (1); Attenuated Familial Adenomatous Polyposis (1); Gardner Syndrome (1)
